Organism: Mus musculus
Source: MSigDB 2026.2.Mm, GO biological process

Members (6):
Atf4, Ddit3, Gdf15, Gfral, Mmp14, Ret

Gene set: GOBP_GDF15_GFRAL_SIGNALING_PATHWAY
GDF15-GFRAL signaling pathway
Exact source: GO:0160144
